Vasopressin regulates renal water homeostasis via Aquaporins
Rattus norvegicus, Reactome, Enrichment Map gene sets

Identifier: R-RNO-432040.1
Note: members projected from human orthologs

Genes (30):
Aqp1 Aqp2 Aqp3 Aqp4 Avp Avpr2 Gnas Gnb1 Gnb2 Gnb3 Gnb4 Gnb5 Gng10-ps1 Gng11 Gng12 Gng3 Gng4 Gng5 Gng7 Gng8 Gngt1 Myo5b Prkaca Prkacb Prkar1a
Prkar1b Prkar2a Prkar2b Rab11a Rab11fip2
